# Macrophage, Thymus

Organism: Mus musculus
Source: CellMarker 2.0
Tissue: Thymus
Condition: normal

Marker genes (3):
- Mafb (MAF bZIP transcription factor B): experiment (PMID 32398640)
- Mertk (MER proto-oncogene tyrosine kinase): experiment (PMID 32398640)
- Lyz2 (lysozyme 2): experiment (PMID 32398640)

Cell Ontology: CL:0000235
Papers: Toll-like receptor signaling in thymic epithelium controls monocyte-derived dendritic cell recruitment and Treg generation. Nature communications 2020 (PMID 32398640)
